Organism: Homo sapiens
Source: Probes & Drugs

Targets (7):
- MAPT (microtubule associated protein tau): biochemical pActivity 4.9
- ALDH1A1 (aldehyde dehydrogenase 1 family member A1): biochemical pActivity 4.45
- KMT2A (lysine methyltransferase 2A): biochemical pActivity 4.5
- NPC1 (NPC intracellular cholesterol transporter 1): biochemical pActivity 5.25
- RAB9A (RAB9A, member RAS oncogene family): biochemical pActivity 5.5
- MEN1 (menin 1): biochemical pActivity 4.5
- MAPK1 (mitogen-activated protein kinase 1): biochemical pActivity 4.8

Compound: PD232375
